positive regulation of striated muscle cell differentiation
Homo sapiens, Gene Ontology annotations

Any process that activates or increases the frequency, rate or extent of striated muscle cell differentiation.

Identifier: GO:0051155
Synonyms: up regulation of striated muscle cell differentiation; up-regulation of striated muscle cell differentiation; upregulation of striated muscle cell differentiation
Parent terms: is a positive regulation of muscle cell differentiation; is a regulation of striated muscle cell differentiation
Regulates: positively regulates striated muscle cell differentiation
Child terms with annotated genes: positive regulation of myotube differentiation (14); positive regulation of skeletal muscle fiber development (7); positive regulation of sarcomere organization (6); positive regulation of cell growth involved in cardiac muscle cell development (7); positive regulation of cardiac muscle cell differentiation (12)
Aspect: biological process
Evidence codes: IEA electronic annotation; ISS sequence or structural similarity

Genes annotated directly (2):
- MESP1 (mesoderm posterior bHLH transcription factor 1): involved in, ISS; IEA
- NRG1 (neuregulin 1): involved in, ISS

Further genes annotated to more specific terms (42):
- ACTN3 (actinin alpha 3)
- AKAP6 (A-kinase anchoring protein 6)
- ARRB2 (arrestin beta 2)
- ATP11A (ATPase phospholipid transporting 11A)
- BMP10 (bone morphogenetic protein 10)
- BMP4 (bone morphogenetic protein 4)
- CYP26B1 (cytochrome P450 family 26 subfamily B member 1)
- EDN1 (endothelin 1)
- EFNB2 (ephrin B2)
- GSK3B (glycogen synthase kinase 3 beta)
- IGF1 (insulin like growth factor 1)
- KAT2A (lysine acetyltransferase 2A)
- LMOD3 (leiomodin 3)
- MAML1 (mastermind like transcriptional coactivator 1)
- MAPK14 (mitogen-activated protein kinase 14)
- MEF2C (myocyte enhancer factor 2C)
- MIR1-1 (microRNA 1-1)
- MIR133A1 (microRNA 133a-1)
- MIR133B (microRNA 133b)
- MIR199A1 (microRNA 199a-1)
- MIR19A (microRNA 19a)
- MIR19B1 (microRNA 19b-1)
- MIR204 (microRNA 204)
- MIR206 (microRNA 206)
- MIR208A (microRNA 208a)
- MIR499A (microRNA 499a)
- MMP14 (matrix metallopeptidase 14)
- MYF5 (myogenic factor 5)
- MYF6 (myogenic factor 6)
- MYLK3 (myosin light chain kinase 3)
- MYOCD (myocardin)
- MYOD1 (myogenic differentiation 1)
- MYOG (myogenin)
- PIEZO1 (piezo type mechanosensitive ion channel component 1 (Er blood group))
- PRKD1 (protein kinase D1)
- PROX1 (prospero homeobox 1)
- RBM24 (RNA binding motif protein 24)
- SHOX2 (SHOX homeobox 2)
- SMYD1 (SET and MYND domain containing 1)
- TBX1 (T-box transcription factor 1)
- TGFB1 (transforming growth factor beta 1)
- WNT3A (Wnt family member 3A)
